# tRNA N(6)-L-threonylcarbamoyladenine synthase activity

Organism: Caenorhabditis elegans
Source: Gene Ontology annotations
Aspect: molecular function
Evidence codes: IEA electronic annotation

Catalysis of the reaction: L-threonylcarbamoyladenylate + adenine(37) in tRNA = AMP + N(6)-L-threonylcarbamoyladenine(37) in tRNA.

Genes annotated directly (2):
- Y71H2AM.1 (N(6)-L-threonylcarbamoyladenine synthase): enables, IEA
- C01G10.10 (putative tRNA N6-adenosine threonylcarbamoyltransferase, mitochondrial): enables, IEA

Identifier: GO:0061711
Synonyms: N(6)-L-threonylcarbamoyladenine synthase activity; t6A synthase activity
Parent terms: is a acyltransferase activity, transferring groups other than amino-acyl groups; is a catalytic activity, acting on a tRNA
